# Fetal overgrowth

Organism: Homo sapiens
Source: Enrichr library DisGeNET
Set type: genes associated with a disease
Resource: https://www.disgenet.org

Genes (23):
- CDKN1C (cyclin dependent kinase inhibitor 1C)
- ESR1 (estrogen receptor 1)
- FAM20A (FAM20A golgi associated secretory pathway pseudokinase)
- FBLN5 (fibulin 5)
- FIBP (FGF1 intracellular binding protein)
- H19 (H19 imprinted maternally expressed transcript)
- H19-ICR
- HRAS (HRas proto-oncogene, GTPase)
- HSPG2 (heparan sulfate proteoglycan 2)
- IGF2 (insulin like growth factor 2)
- KCNQ1 (potassium voltage-gated channel subfamily Q member 1)
- KCNQ1OT1 (KCNQ1 opposite strand/antisense transcript 1)
- KRAS (KRas proto-oncogene, GTPase)
- NF1 (neurofibromin 1)
- NFIX (nuclear factor I X)
- NRAS (NRAS proto-oncogene, GTPase)
- NSD1 (nuclear receptor binding SET domain protein 1)
- PDGFRB (platelet derived growth factor receptor beta)
- PIGA (phosphatidylinositol glycan anchor biosynthesis class A)
- PIK3CA (phosphatidylinositol-4,5-bisphosphate 3-kinase catalytic subunit alpha)
- RNF135 (ring finger protein 135)
- SETD2 (SET domain containing 2, histone lysine methyltransferase)
- SOST (sclerostin)
